# Diaphragmatic Hernia

Organism: Homo sapiens
Source: DisGeNET, curated associations
Class: Disease or Syndrome

Associated genes (41):
- ELN (elastin): score 0.51; CTD; 1 papers
- GATA6 (GATA binding protein 6): score 0.51; CTD; 1 papers
- WT1 (WT1 transcription factor): score 0.51; CTD; 1 papers
- ZFPM2 (zinc finger protein, FOG family member 2): score 0.51; CTD; 1 papers
- BMP4 (bone morphogenetic protein 4): score 0.50; CTD; 1 papers
- GATA4 (GATA binding protein 4): score 0.50; CTD; 1 papers
- IGF1 (insulin like growth factor 1): score 0.50; CTD; 1 papers
- IGF2 (insulin like growth factor 2): score 0.50; CTD; 1 papers
- NOS3 (nitric oxide synthase 3): score 0.50; CTD; 2 papers
- SLIT3 (slit guidance ligand 3): score 0.50; CTD; 1 papers
- NR2F2 (nuclear receptor subfamily 2 group F member 2): score 0.50; CTD; 1 papers
- TGFB1 (transforming growth factor beta 1): score 0.50; CTD; 1 papers
- NKX2-1 (NK2 homeobox 1): score 0.50; CTD; 2 papers
- TNF (tumor necrosis factor): score 0.50; CTD; 1 papers
- AGT (angiotensinogen): score 0.31; CTD; 1 papers
- LRP2 (LDL receptor related protein 2): score 0.31; CTD; 1 papers
- STRA6 (signaling receptor and transporter of retinol STRA6): score 0.31; CTD; 1 papers
- AQP5 (aquaporin 5): score 0.30; CTD; 2 papers
- CFTR (CF transmembrane conductance regulator): score 0.30; CTD; 1 papers
- EDN1 (endothelin 1): score 0.30; CTD; 2 papers
- EDNRA (endothelin receptor type A): score 0.30; CTD; 2 papers
- EDNRB (endothelin receptor type B): score 0.30; CTD; 1 papers
- FGF2 (fibroblast growth factor 2): score 0.30; CTD; 1 papers
- GJA1 (gap junction protein alpha 1): score 0.30; CTD; 2 papers
- FOXA2 (forkhead box A2): score 0.30; CTD; 1 papers
- HOXA5 (homeobox A5): score 0.30; CTD; 1 papers
- HOXB3 (homeobox B3): score 0.30; CTD; 1 papers
- ICAM1 (intercellular adhesion molecule 1): score 0.30; CTD; 2 papers
- IL6 (interleukin 6): score 0.30; CTD; 1 papers
- KCNA2 (potassium voltage-gated channel subfamily A member 2): score 0.30; CTD; 1 papers
- KCNB1 (potassium voltage-gated channel subfamily B member 1): score 0.30; CTD; 1 papers
- KCNMA1 (potassium calcium-activated channel subfamily M alpha 1): score 0.30; CTD; 1 papers
- NPPA (natriuretic peptide A): score 0.30; CTD; 1 papers
- SFTPB (surfactant protein B): score 0.30; CTD; 2 papers
- SFTPC (surfactant protein C): score 0.30; CTD; 1 papers
- THAS (thoracoabdominal syndrome): score 0.30; CTD; 1 papers
- THRA (thyroid hormone receptor alpha): score 0.30; CTD; 1 papers
- THRB (thyroid hormone receptor beta): score 0.30; CTD; 1 papers
- UCHL1 (ubiquitin C-terminal hydrolase L1): score 0.30; CTD; 1 papers
- VCAM1 (vascular cell adhesion molecule 1): score 0.30; CTD; 1 papers
- FGF18 (fibroblast growth factor 18): score 0.30; CTD; 1 papers

UMLS: C0019284
